Organism: Candida parapsilosis CDC317
Source: Gene Ontology annotations
Aspect: cellular component
Evidence codes: IEA electronic annotation

Genes annotated directly (2):
- CPAR2_101280 (uncharacterized protein): part of, IEA
- CPAR2_807800 (uncharacterized protein): part of, IEA

Further genes annotated to more specific terms (5):
TIF34, NIP1, PRT1, TIF35, RPG1A

GO term: eukaryotic translation initiation factor 3 complex
A complex of several polypeptides that plays at least two important roles in protein synthesis: First, eIF3 binds to the 40S ribosome and facilitates loading of the Met-tRNA/eIF2.GTP ternary complex to form the 43S preinitiation complex. Subsequently, eIF3 apparently assists eIF4 in recruiting mRNAs to the 43S complex. The eIF3 complex contains five conserved core subunits, and may contain several additional proteins; the non-core subunits are thought to mediate association of the complex with specific sets of mRNAs.
Identifier: GO:0005852
Synonyms: eIF-3; eIF3
Parent terms: is a protein-containing complex; part of cytoplasm
Child terms with annotated genes: eukaryotic translation initiation factor 3 complex, eIF3e (6); eukaryotic translation initiation factor 3 complex, eIF3m (6)
